# Rcor2 (REST corepressor 2)

Organism: Mus musculus
Source: TFLink, small- and large-scale evidence

Targets (1145):
Syce1, Ang, BC049762, Dnajb6, Entpd6, Nup210l, Gjc1, Fbxw7, Sbno1, Usp36, Pts, H2ac13, Ppia, Dld, Imp4, Dynlrb2, Mipep, Gm10941, Plrg1, Slc7a7, Tomm20, Apc, Dap, Acp2, Cops4,
Smyd3, Bcas1, Zfp809, Dhrs7b, Zfp87, Rhof, Stx4a, Fhod1, Akr1c19, Hoga1, Dtwd2, Gpm6b, Ccsap, Mettl2, Rpp14, Jarid2, Eif3c, Npepps, Egf, Rsrp1, C8g, Ddx10, Med1, Zfp747, Mob3a,
Zfyve26, Cul4a, Cetn3, Gprin1, Kifap3, Zfp788, Ddx39a, Slc31a2, Snupn, Epha3, Mlxip, Ccdc192, 1700064H15Rik, Rnf125, Tasor, Tex19.1, Dgat2, Zc3h14, Slc33a1, Tmx1, Vma22, Armc9, Mcm3, Gm20532, Zscan22,
Ube2q1, Trim68, Hapln4, Clu, Exd2, Plekha3, Akr1e1, Rfc5, Arhgap23, Zfyve16, Kctd7, Ehbp1l1, Ppa2, Baiap2l1, L3mbtl4, Zfand4, Glrx5, Kank2, Zfp827, 1700018B08Rik, Stx17, Nhsl1, Rad50, Sec23ip, Slc44a1,
Map2k7, Mtmr7, Ak8, Zfp566, Piezo1, Dpp9, Mov10l1, Arhgef2, Zfp747l1, Scfd2, Tmcc2, Ldah, Mapk6, Wdr4, Acot7, Prcc, Gm43720, Glb1, Zfp451, Wsb1, Kctd19, Amph, Cdkn1c, Mtres1, Whamm,
Uggt2, Atp9a, Guf1, Ints6, Zfp128, B4gat1, Gm10715, Mtnd5, Atxn7l3b, Cnot8, Hirip3, Stag3, Ripor2, Anxa7, Rcan1, 4930558K02Rik, Zfp784, Cimap3, Gtf2f2, Lrrc2, Gm10722, Dhx40, Gspt1, Rnf212, Mepce,
Nedd9, Tex15, Zmat5, Utp23, Dus3l, Hsd17b14, Cckbr, Otud1, Hps1, Lpcat3, Irf3, Rmdn1, Mpp3, Camk2d, Sh3bgrl2, Vps33a, Tbrg1, Ccz1, Ergic3, Msl3l2, Retreg2, Pex6, Rbpj, Eif2b5, Chrna9,
Klhl35, Slc23a4, Rasd2, H2ac8, Plk2, Cdv3, Syt7, Peds1, Slc9a5, Abca17, Ppp1r3c, Rdm1, Pitx3, Cul9, Ino80e, Rmnd1, Slc39a11, Agbl3, Fgfr1, Wdr38, Atf7ip2, Otulin, Timp3, Gm20431, Ppm1h,
Bspry, Gmpr, Vps11, Glra1, Zbtb43, Stc2, Zfp280d, Atf7, Trim13, Bach2, Xrcc5, Lrrc36, Orai2, Ylpm1, Sirt6, Ctnnb1, Dctpp1, Ube2l3, Cox15, Slc6a9, Ccdc174, Ctnna3, 3110070M22Rik, Zfp791, Pitpnm3,
Rfxap, Gpr155, Srrm3, Btn2a2, Ipo7, Gle1, Rcor2, Zpr1, Pum2, Camk1, Pip4p1, Prpf4b, Tob2, Yeats4, Ddx52, Zcwpw1, Selenok, Tubgcp3, Txnl4a, Nsfl1c, Dhrs7, Ptpdc1, Trim2, Arih1, Ccdc107,
Ddx43, Zfp865, Ddb2, Odad1, Myef2, Rpf1, Calcoco1, Mapk8, Gm14393, Agfg1, Aacs, Spaca9, Gpat2, Btbd18, Esd, Vwc2l, Clec12a, Wdcp, Ccdc126, Pagr1a, Mllt6, Cep44, Cc2d1a, Asf1b, Emc6,
Dnajb11, Ift70b, Gm10720, Tmem38a, Henmt1, Disp2, Syce3, Slc12a6, Duoxa2, Letm2, Ephb1, Spp1, Npy1r, Ccdc15, Gtf2e2, Tuba3a, Focad, Ggct, Hyou1, Mpv17l2, Rnf220, Tor1a, Slx4ip, Ndn, Anp32e,
Nans, Ttyh3, Gm21738, Chst12, 4921504E06Rik, Dot1l, Rab8a, Slc5a8, Hcn1, Gramd1a, Qtrt1, Cops7a, Nif3l1, 2210418O10Rik, Micu2, H2ac11, Arhgap18, Commd4, Nup54, Pgm2, Zbtb32, Dpm1, Chaf1a, Caprin2, Cadm4,
Ankrd55, Sox30, Pofut2, Slc2a6, Ncan, Gid8, Dapk3, Ddx4, Ncam1, Izumo1, Cd109, Lhpp, Gm5464, Fbxo27, Col22a1, Supt4a, Hilpda, Osbpl5, Aif1l, Lmbr1l, Gstm1, Smim45, Akap11, Rbmx2, U2surp,
Srcin1, Calm1, Pprc1, Top6bl, Tpgs2, Wipi1, Ppid, Rab3a, Gm10644, Dbr1, Ttll7, Coq8a, Cd82, Zfp386, Cox5b, Qdpr, Kif5a, Pigc, Dhx8, Adsl, Zdhhc6, Brat1, Tmem108, Atp6v0e2, Dhx34,
Rbmxl2, Pdlim1, Nkx3-1, Mrnip, Naa16, Patl2, Arhgap27, Hectd3, Cmklr1, Net1, Lyrm2, Slc35e3, Zbtb44, Clk4, Cse1l, Scp2, Tmed2, Gnaz, Aloxe3, Gdpd4, Pex10, Fyn, Bmp6, Dapk2, Ipmk,
Cited2, Stard4, Pigyl, Acaa2, Pank3, Depdc1a, Oca2, Bend4, Fuca1, Wdr17, Suclg1, Wdr43, Wdr81, Pagr1b, Tasor2, Btbd7, Tmppe, Sgpp1, Phyh, Tysnd1, Gm5444, Atxn7l1, Smim12, Clec4g, 4930519G04Rik,
Sap25, Gpcpd1, Zfp764l1, Nrxn1, Nmt2, Hist1h2ap, Epg5, Idh1, Macrod2, Myo10, Cpsf1, Fam219b, Rbm19, Pfas, Atpaf2, St8sia4, Fscn1, Tomt, Apex2, B3galnt2, Tent5d, Coa6, Zcchc24, Mrps9, Nsrp1,
Rbbp6, Zfp770, Rc3h2, Dux, Mroh6, H3c1, Trpm8, Zfp558, Rpl41, Ccdc163, Wdfy1, Rptor, Atg16l2, Rnase4, Bambi, 4930583I09Rik, Zbtb17, Nuak2, Czib, Mdm4, Rpl7l1, Txndc5, Mtnd6, Ube2e1, Zfp367,
Lrrc3b, Abca1, Ube2c, Gemin5, Flrt3, Borcs5, Trabd2b, H2bc3, Nup50, Spmip7, Adgrb3, Tmem109, Cul2, Adnp, Slc25a40, Tmem175, Cenpw, Grwd1, St6galnac4, Ccnb1ip1, Naxe, Rgs2, Nfatc2, Klhl7, Dock1,
Tex12, Ube2o, Emc7, Gaa, Dnttip2, Agrn, Akr1b1, Parp3, Dhx32, Mcoln1, Abcc10, Rpp40, Arf4, Snai1, Etv4, Syn2, Ddx19b, Epop, Slx4, Tiprl, Nbea, Mdc1, H3c2, Kbtbd12, H2bc21,
Lins1, Creg1, Plekhg4, Utp20, Suz12, Actrt3, Traip, Rnf114, Setd1a, Eif3f, H2bc27, Rplp2, Pdik1l, Saxo6, Ssmem1, Flnb, Akt1s1, Polr3h, Acsf3, Cstdc2, Rgs9, S100a6, Cux2, Pnkd, Gria2,
Rab37, Mafk, Atp6v1h, Scamp5, Vpreb1a, Gm14401, Rev1, Arhgap21, H2ac20, Uqcr10, Nup43, Bbc3, Cdk20, Satb2, Pramel12, Ndufaf3, Surf6, Atp4a, Ubxn6, Tmco1, Vps13d, Slc26a2, Cirsr, Ly6k, Rnasel,
Trpc4ap, Il6ra, Hexim1, Mthfsd, Mlf1, Chd2, Mkrn2, Kbtbd6, Amt, Smap1, Mmachc, Kbtbd11, Prdm11, Furin, Slc25a39, Afap1, Smc3, Pcid2, Slitrk5, Cntnap2, Fbrsl1, Arid1a, Prdm4, Nutf2, H2bc4,
Bin2, Tspyl1, Fam43a, Gm8113, Chmp1b2, D630036H23Rik, Stard13, Adamts17, Psma3, Arid3a, Dusp23, Fggy, Smim7, Zcchc8, Gm28047, Pbx3, Fkbp6, Fmc1, Rnd1, Apela, Zfp184, Nup205, H2ac23, Nkain2, Nrip3,
Tspear, Elof1, Ncam2, Mrs2, Ric1, Cops8, Arhgef1, Gm13889, Bcl2, Zc3h8, Rnf227, Plpp6, Terb1, Slc9a8, Rcc1, Fam117a, Nfic, Lonrf1, Diaph2, Gemin4, Ndrg3, Trp53bp1, Gm11168, Eddm13, Tia1,
L3mbtl2, Cox18, Fam131a, Spryd4, Paxbp1, Rars1, Gpc6, Fam111a, Pnpo, Egfl7, Sorbs2, Xpnpep1, Zfp251, Foxa3, Lrsam1, Spop, Fat1, Odad4, Brinp2, Gak, Nagpa, Fstl5, Zfp696, Polr2e, Ivd,
Tefm, Zbtb34, Gstk1, Gpr176, Raf1, Ramac, Cfap74, Msx3, Ccdc167, Dhrs13, Mycbp2, Osbpl10, Lactb2, Ash2l, Gpc2, Dmrtc2, Parp11, Timm13, Hlf, Flvcr2, Psmb3, Hmgxb4, Riox2, Eapp, Ndrg1,
Phf3, Sdhaf4, Akip1, Tjp2, Asrgl1, Golm1, Cacng3, Pdlim3, Dync2i1, Eif5a2, Negr1, Pstpip1, Dgat1, Rbm44, Lrrc71, Mbd4, Gab2, Naf1, Uqcc2, Immp2l, Dop1a, Hexa, Laptm5, Ccdc134, Med16,
Pebp1, Gadd45g, Ccdc38, Shox2, Cd63, Hormad1, Alms1, Strap, Tcn2, Nt5m, Stpg2, Tshr, Eef1e1, Mterf1a, Cfap44, Sfi1, Pdgfra, Spata24, Pfn4, Scarb1, Heatr1, Cutc, Dbil5, Evi5l, Tsen2,
Ccdc90b, Akt3, Bdh2, Pipox, Thap12, Tmed4, Tmem167b, Snx8, Tcerg1, Nek4, Trpm7, Mob3c, Zfp532, Prr19, Stam, Pls1, Znrf2, Polr3e, Tspyl5, Tppp, Eid2, Chkb, Papss1, Itgbl1, Ttc28,
Epb41l4a, Igsf3, Vps37d, Eid1, Or4f14b, Izumo4, Ywhab, Chi3l1, Ntrk2, Spata6l, Uba2, Tbx20, Ppp1r9a, H4c1, Naa12, Dab1, Liat1, Ccdc78, Fyttd1, Ccdc138, Plch1, Ldhc, Gm10719, Brdt, Nolc1,
Vim, Dnajc16, Iqsec1, Tmed3, Cmtm6, Ap1s1, Pkd2l2, Ccdc88a, Stk31, Faap20, Taf13, Apba3, Pafah2, Chp1, Tnfaip3, Rph3a, Rdh11, Mgrn1, Atic, Cmtr2, Hdx, Krr1, Elf3, Cebpg, Shroom3,
Ints8, H2ac7, Unc79, Ticam2, Adad2, Smc5, Zfp286, Ndufaf4, Slc25a38, Ctdsp1, Gtf3a, Gm26920, Ift122, Cdipt, Cntln, Mei1, Zfp990, Ccdc158, Scg3, Rheb, Calm2, Nkapl, Mien1, Cox7a2, Inpp5f,
Rcbtb1, Tdh, Bcl2l12, Insc, Snapc1, Bcl7b, Arf1, Acp6, Abtb3, Ssr2, Il3ra, Irak4, H2ac4, Lrrfip1, Upp1, Ints2, Fam217b, Coro2a, Sall4, Git2, Ccar1, Klhdc4, Sh3tc1, Snca, Tsn,
Ilf3, Rbm46, Pacsin1, Nr1h3, Zfp606, Polr3a, Tra2a, Abca3, Azi2, Mief2, Amacr, Tjp1, Grm8, Traf2, Plekha4, Nol8, Adgra2, Tmem220, Ercc6, Nfasc, Tipin, Psen2, Haghl, Megf11, Mcph1,
1700020N01Rik, Cyb5r2, Mtnd1, Dctn4, Mapre2, Ston1, Trbv12-2, H2bc7, Kiaa0100, Dnajc1, H2ac22, Yipf2, Dlgap5, Tbc1d17, Ino80b, Fmnl3, Map4, Fgd4, Dohh, Dusp7, Esrp2, Fance, Gm26965, Zng1, Mael,
Ppp1r12c, Mfsd1, Arl8b, Crls1, Hvcn1, Rrs1, Dpy19l2, Ezh1, Clcn3, Dact3, Rps15a, Mypop, Hspb6, Gmnn, Gsr, Tdrd12, Tesk2, Tle5, Gm9936, Sgf29, Asb7, Tmub1, Rnf20, Srxn1, Iffo1,
Fbxo8, Rps6ka5, Gnpda2, Zfp623, Matcap1, Pgam1, Pfn3, Dcph1, Cfap251, Capzb, Nr2c1, Ppil3, Acrbp, Shcbp1l, Epb41l4b, Gbp4, Rabgap1l, Meioc, Adamts10, Zfp655, Hccs, Fnip2, Cnppd1, Pigz, Abca2,
Fbxw4, Ap1m1, Rnf187, Gid4, H2bc9, Top3b, Tex14, Duox2, Timm29, Gins3, Skic8, Zfp956, Tax1bp3, Ube2e2, Sema4b, Phb1, Nufip2, Sptbn1, H2bc18, Eef2k, Edrf1, Rnf130, Klhl11, Elovl2, Psmb2,
Calm3, Ankrd37, Abhd6, Cdiptos, Fbxw5, Zpbp2, Tmem209, Hsd17b11, Tcam1, Rhbdd2, Psat1, Zkscan5, Glra2, Slc7a5, Sympk, Pde4a, Meis2, Arcn1, Mtf2, Naa40, Sacs, Ift52, Dpysl3, Rnf141, Ankrd39,
Eif2b3, Ciart, Otulinl, Gli1, Snx15, Cct2, Prkab1, Tbccd1, Mrpl44, Hes1, Gm5141, Glis2, Brme1, Pdcl3, Tssc4, Tnfrsf21, Parp2, Cmc1, Pcdhga7, Urb2, Nop58, Fam98a, Dis3l, Cxxc5, Gorasp2,
Ltn1, Fem1b, Podxl2, Cstf3, Cyp2u1, Etfa, Cntnap5b, Myl4, Jmjd1c, Gstt1, Terb2, Trnp1, Fzd3, Ido2, Iars1, Gm20715, Zmym6, Sgip1, Trip4, Gdi2, Zfp810, Scg5, Tram1, Casp8ap2, Mrps28,
Spic, Usp35, Polr2f, St6galnac6, Rrp9, Ank1, Gcfc2, Hdac1, Ildr2, Stk11ip, Rpl37a, Mns1, Stk11, Camsap2, Dus1l, Prkcd, Exd1, Nlrx1, Ntn1, Cenpp, Csrnp2, Vhl, Tanc2, Snx1, Rab5if,
Trim44, Tcte2, Sf3b1, H2ac6, Cdc23, Lypd4, Cenpc1, Rrbp1, Elovl4, Smg9, Gm10717, Boll, Hmox2, Cox5b-ps, Stom, Cnnm3, Syt12, Nol11, Chaf1b, Nceh1, Ipp, Megf9, Pms2, Farsa, Dhcr7,
Fut10, Rad51ap2, Nr6a1, Trpv4, Pla2g15, Slc6a6, Ptprs, Uxs1, Wbp4, C1rl, Dnajc24, Mrps30, Rbm47, Mul1, Ccdc83, Meis1, Pik3r2, Thumpd1, Dnm3, Cimip4
